Organism: Homo sapiens
Source: Enrichr library BioPlex 2017
Set type: proteins that physically interact with the named protein or belong to its complex
Resource: http://bioplex.hms.harvard.edu/

Genes (22):
KRABD3, NOL9, ADGRE5, KCNS3, RTN2, TNFRSF19, ARRB2, WDR55, GPR161, TRDN, CAMKV, TNFRSF1A, GPR156, TMEM9B, RETREG3, IFT70A, COP1, ARHGAP26, TAFA3, CHRM3, SKAP1, RHEX

Gene set: JPH1
